KLF13 (KLF transcription factor 13)
Homo sapiens, ChEA3 tissue library, innate immunity

Content: genes co-expressed with the factor in samples of this tissue

Co-expressed genes (300):
DNM2, TRAPPC10, SH2B3, TADA2B, ADCY7, ZXDC, IKBKB, FBXL14, AKNA, WDR81, SMCR8, DOCK2, ZSWIM8, GGA3, EFCAB14, WDTC1, FMNL1, MPEG1, SSH1, UBN1, RB1, KHNYN, RAPGEF1, GNAI2, PREX1,
WIPF1, PIK3R5, TEP1, FPR3, TGFBR2, CD4, ELF1, ZZEF1, PIP4P1, SLC23A2, RAB5C, SAMHD1, GNA12, DENND4B, TMEM127, GRB2, STAT6, PLEKHA2, SNX1, NCOA4, TFE3, BMF, IL13RA1, ATXN1L, TACC1,
TATDN2, GRK2, UPF1, CERS2, CHPF2, RIC1, MAFB, ZDHHC5, IQGAP1, LIMD1, PCBP1, CSF2RB, NRROS, ZNF137P, KCTD5, CUX1, BAHD1, GRAMD4, PI4KA, RREB1, FAM91A1, CSF1R, PTPRC, TPP1, ARF6,
PIGCP1, MTMR10, PRDM4, ATXN7L3, ZBED1, TLN1, CMKLR1, PPP6R1, ZDHHC7, FOXO4, LACC1, ZNF646, ARRB2, XYLT1, SLC36A1, WDR37, APH1A, CYRIB, KDM5C, RP11-65B7.2, ATP10D, HMGXB3, DNMT1, INO80, FAM120A,
ZBTB22, SLC26A1, GMIP, USP4, TGOLN2, EMILIN2, DCAF15, RPS6KA4, PCNX3, RELT, TTC7A, EHBP1L1, SWAP70, CPT1A, ZNF710, BRPF1, ZNF746, IKZF1, USP19, DAPK1, CCR1, ZBTB40, RXRA, TSSK4, MOGS,
OTULIN, MYH9, CNOT1, CSGALNACT2, GOLGA8H, QRICH1, CAMTA2, NCKAP1L, MAML1, REPIN1, POLG, LDB1, TMX2P1, GAS7, ETV6, MAN2B1, SLC6A6, PIK3CD, STAT5B, PLEC, PRMT2IP, MOB1A, OGDH, TGFBRAP1, CNOT11,
ZNF687, NEU3, LYN, PRKAA1, NCKAP5L, TCP11L1, SEC24D, TEX261, ARHGAP27, PLEKHO2, ZBTB34, PRPS1P2, MAP3K2, RGL1, MEF2A, MYO15B, RGL4, SGPL1, TMEM164, M6PR, NOTCH2, NISCH, MAP3K3, TM9SF2, PLCB3,
TLR4, SEMA4A, MYO5A, CAB39, KDM2B, ELF4, IQSEC1, INPPL1, LHFPL2, CTD-2228K2.1, ATF6B, KDM2A, SLC71A2, ZSWIM6, HAUS1P1, MYO9B, ITCH, SNX18, SEC24C, RASSF3, ZNF384, PLEKHM1, PTPRJ, SCAMP2, AHRR,
ZNF736, MKNK1, PHF8, MAN2A2, CSNK1G2, ARHGEF18, CYTH1, ABHD15, AHR, ACVR1, PRKACA, EEIG2, ZNF317, PLXNB2, PLXND1, GRK3, LINGO3, GASK1B, SF3A1, WAPL, RCC2, ZBTB7B, WBP11, TFEC, ARRDC2,
WASHC5, TEPSIN, SIRPA, CYP1B1, RP11-110I1.5, KLF11, FAM78A, GGA2, PHETA2, PTBP3, TRAM1, SIGLEC7, IRAK4, CHUK, FLII, GOLGA8K, PDPK1, SLC7A8, TBC1D9B, BICD2, JAK1, MGAT4A, ARHGAP30, TRAPPC8, CTDSP2,
FZD1, EHD4, ZMIZ2, TLDC2, ADAP2, NBPF10, MKNK2, RELCH, TNK2, NUP62, SEC16A, AC084219.2, SNX12, MACROH2A1, KCTD20, WAS, WDR11, DOCK10, SFMBT2, SLCO2B1, PARP4, ARHGAP17, GANAB, TPCN1, ERAP1,
ATP2A3, CARD6, DNASE1L1, WASF2, RPS6KA3, NAGA, C15orf62, PCYT1A, AP1B1, LARP4B, CTDSP1, FOXN3, CD180, CYFIP1, ZNF852, ASXL2, STK11IP, HECA, BLTP3A, NPL, TMEM94, ARF3, SYNJ1, MFSD1, EVI2A
